Organism: Drosophila melanogaster
Source: Alliance of Genome Resources disease annotations
Evidence codes: IEA electronic annotation

Associated genes (1):
- zfh2 (Zn finger homeodomain 2): marker via orthology, IEA based on ZFHX3 (Hsa)

Further genes annotated to more specific terms (2):
- ci (cubitus interruptus)
- smo (smoothened)

Disease: tubular adenocarcinoma
An adenocarcinoma that derives from epithelial cells originating in glandular tissue. The tumor has branched angular tubules embedded in a loose fibrous stroma.
Identifier: DOID:4929
Synonyms: tubular adenocarcinomas; tubular carcinoma; tubular carcinomas
Parent terms: is a adenocarcinoma
Child terms with annotated genes: gastric tubular adenocarcinoma (2)
